Organism: Xenopus tropicalis
Source: Alliance of Genome Resources disease annotations
Evidence codes: IEA electronic annotation

Associated genes (164):
- rbfox1: implicated via orthology, IEA based on fox-1 (Cel)
- prl.2: marker via orthology, IEA based on PRL (Hsa)
- chat: marker via orthology, IEA based on Chat (Rno)
- igsf9b: implicated via orthology, IEA based on igcm-2 (Cel)
- l1cam: marker via orthology, IEA based on L1cam (Rno)
- il6r: marker via orthology, IEA based on Il6r (Rno)
- dbh (dopamine beta-hydroxylase (dopamine beta-monooxygenase)): marker via orthology, IEA based on Dbh (Rno)
- chmp3: implicated via orthology, IEA based on Rnf103 (Rno)
- rbfox3: implicated via orthology, IEA based on fox-1 (Cel)
- oxtr: implicated via orthology, IEA based on OXTR (Hsa)
- bdnf: implicated via orthology, IEA based on Bdnf (Rno) | marker via orthology, IEA based on BDNF (Hsa), Bdnf (Rno)
- slc6a2 (solute carrier family 6 member 2): marker via orthology, IEA based on Slc6a2 (Rno)
- ncam1: marker via orthology, IEA based on Ncam1 (Rno)
- htr3b: implicated via orthology, IEA based on HTR3B (Hsa)
- cyp2a6.3: marker via orthology, IEA based on Cyp2b1 (Rno)
- ngfr: implicated via orthology, IEA based on NGFR (Hsa)
- cdk5: implicated via orthology, IEA based on Cdk5 (Rno)
- cyp2a6.2: marker via orthology, IEA based on Cyp2b1 (Rno)
- xirp2: implicated via orthology, IEA based on XIRP2 (Hsa)
- nr3c1: implicated via orthology, IEA based on Nr3c1 (Rno), nr3c1 (Dre) | marker via orthology, IEA based on Nr3c1 (Rno)
- galntl6: implicated via orthology, IEA based on gly-10 (Cel)
- htr2a: marker via orthology, IEA based on Htr2a (Rno)
- galnt10: implicated via orthology, IEA based on gly-10 (Cel)
- crh: marker via orthology, IEA based on Crh (Rno)
- gpm6a: implicated via orthology, IEA based on nmgp-1 (Cel)
- cat: marker via orthology, IEA based on CAT (Hsa)
- ntrk2: marker via orthology, IEA based on Ntrk2 (Rno)
- pde4d: implicated via orthology, IEA based on Pde4d (Rno), pde-4 (Cel)
- gria1: implicated via orthology, IEA based on glr-1 (Cel)
- avpr1b: implicated via orthology, IEA based on AVPR1B (Hsa), Avpr1b (Rno)
- cplx4: implicated via orthology, IEA based on cpx-1 (Cel)
- drd1 (dopamine receptor D1): marker via orthology, IEA based on Drd1 (Rno) | implicated via orthology, IEA based on Dop1R1 (Dme)
- ngf: marker via orthology, IEA based on Ngf (Rno)
- gria4: implicated via orthology, IEA based on glr-1 (Cel)
- cyp3a5: marker via orthology, IEA based on Cyp3a23-3a1 (Rno)
- ndufb7: marker via orthology, IEA based on Ndufb7 (Rno)
- LOC100497196: marker via orthology, IEA based on PRL (Hsa)
- hdac5: marker via orthology, IEA based on Hdac5 (Rno)
- LOC100494106 (cytochrome P450 2D20): marker via orthology, IEA based on Cyp2d1 (Rno)
- pde4c: implicated via orthology, IEA based on pde-4 (Cel)
- calhm2: implicated via orthology, IEA based on Calhm2 (Mmu)
- cyp1a1: marker via orthology, IEA based on Cyp1a2 (Rno)
- abat: implicated via orthology, IEA based on Abat (Rno)
- serpine1: implicated via orthology, IEA based on Serpine1 (Rno)
- panx1: implicated via orthology, IEA based on PANX1 (Hsa)
- drd2: marker via orthology, IEA based on Drd2 (Rno) | implicated via orthology, IEA based on DRD2 (Hsa)
- crhr1.2: marker via orthology, IEA based on Crhr1 (Rno)
- LOC105946938: marker via orthology, IEA based on IL1B (Hsa), Il1b (Rno)
- htr1a: implicated via orthology, IEA based on HTR1A (Hsa)
- kmo: marker via orthology, IEA based on Kmo (Rno)
- lhx8: implicated via orthology, IEA based on lim-4 (Cel)
- gabra5: implicated via orthology, IEA based on GABRA5 (Hsa)
- sncg: marker via orthology, IEA based on Sncg (Rno)
- cyp3a4: marker via orthology, IEA based on Cyp3a23-3a1 (Rno)
- rbfox2: implicated via orthology, IEA based on fox-1 (Cel)
- nts: implicated via orthology, IEA based on NTS (Hsa)
- tph2: marker via orthology, IEA based on Tph2 (Rno)
- gpx1: implicated via orthology, IEA based on GPX1 (Hsa)
- prl: marker via orthology, IEA based on PRL (Hsa)
- nos1ap: implicated via orthology, IEA based on Nos1ap (Rno)
- creb1: marker via orthology, IEA based on Creb1 (Rno)
- cyp2a6.9: marker via orthology, IEA based on Cyp2b1 (Rno)
- slc6a4: implicated via orthology, IEA based on SLC6A4 (Hsa); IEA based on SLC6A4 (Hsa), SerT (Dme), Slc6a4 (Rno)
- nefl: marker via orthology, IEA based on Nefl (Rno)
- cdk5r1 (cyclin-dependent kinase 5, regulatory subunit 1 (p35)): marker via orthology, IEA based on Cdk5r1 (Rno)
- gata2: implicated via orthology, IEA based on GATA2 (Hsa)
- snca: marker via orthology, IEA based on SNCA (Hsa), Snca (Rno)
- chrnb4: marker via orthology, IEA based on Chrnb4 (Rno)
- plp1: implicated via orthology, IEA based on nmgp-1 (Cel)
- neo1: implicated via orthology, IEA based on unc-40 (Cel)
- brsk1: implicated via orthology, IEA based on sad-1 (Cel)
- tbx3: implicated via orthology, IEA based on tbx-2 (Cel)
- LOC100487846: marker via orthology, IEA based on Cyp3a23-3a1 (Rno)
- LOC100487054: marker via orthology, IEA based on Cyp3a23-3a1 (Rno)
- LOC116410450 (cytochrome P450 2D20-like): marker via orthology, IEA based on Cyp2d1 (Rno)
- slc35d1: implicated via orthology, IEA based on sqv-7 (Cel)
- gata1: marker via orthology, IEA based on Gata1 (Rno) | implicated via orthology, IEA based on GATA1 (Hsa)
- nqo1: marker via orthology, IEA based on Nqo1 (Rno)
- oprm1: implicated via orthology, IEA based on OPRM1 (Hsa)
- hipk3 (homeodomain interacting protein kinase 3): implicated via orthology, IEA based on hpk-1 (Cel)
- esr2: implicated via orthology, IEA based on Esr2 (Rno)
- slc5a7: implicated via orthology, IEA based on SLC5A7 (Hsa)
- crhbp: marker via orthology, IEA based on Crhbp (Rno) | implicated via orthology, IEA based on CRHBP (Hsa)
- cat.2: marker via orthology, IEA based on CAT (Hsa)
- cyp2a6.10: marker via orthology, IEA based on Cyp2b1 (Rno)
- pde4b: implicated via orthology, IEA based on pde-4 (Cel)
- pdyn: implicated via orthology, IEA based on Pdyn (Rno)
- fos: marker via orthology, IEA based on Fos (Rno)
- stk33: implicated via orthology, IEA based on STK33 (Hsa)
- LOC100494223: marker via orthology, IEA based on S100b (Rno)
- lhx2: implicated via orthology, IEA based on ttx-3 (Cel)
- LOC100495359: marker via orthology, IEA based on Cyp2d1 (Rno)
- dcc: implicated via orthology, IEA based on unc-40 (Cel)
- nppc (natriuretic peptide C): implicated via orthology, IEA based on NPPC (Hsa)
- apcs.2: marker via orthology, IEA based on CRP (Hsa)
- adra2a: implicated via orthology, IEA based on Adra2a (Rno)
- apcs.3: marker via orthology, IEA based on CRP (Hsa)
- gsk3b: marker via orthology, IEA based on Gsk3b (Rno)
- bcl2l1: marker via orthology, IEA based on Bcl2l1 (Rno)
- atp5pd: implicated via orthology, IEA based on Atp5pd (Rno)
- gria3: implicated via orthology, IEA based on glr-1 (Cel)
- rgs6: implicated via orthology, IEA based on egl-10 (Cel)
- pde4a (phosphodiesterase 4A): implicated via orthology, IEA based on pde-4 (Cel)
- slc6a4l: implicated via orthology, IEA based on SerT (Dme)
- XB5845204: implicated via orthology, IEA based on cpx-1 (Cel)
- gdnf: implicated via orthology, IEA based on GDNF (Hsa)
- pla2g2d: marker via orthology, IEA based on PLA2G2A (Hsa)
- hipk1: implicated via orthology, IEA based on hpk-1 (Cel)
- LOC100495518: marker via orthology, IEA based on Cyp2d1 (Rno)
- grik2: implicated via orthology, IEA based on glr-1 (Cel)
- cyp2a6.5: marker via orthology, IEA based on Cyp2b1 (Rno)
- mc4r: implicated via orthology, IEA based on Mc4r (Rno)
- igsf9 (immunoglobulin superfamily member 9): implicated via orthology, IEA based on igcm-2 (Cel)
- drd5: implicated via orthology, IEA based on Dop1R1 (Dme)
- jun: marker via orthology, IEA based on Jun (Rno)
- pdpk1: implicated via orthology, IEA based on pdk-1 (Cel)
- chrnb3: marker via orthology, IEA based on Chrnb3 (Rno) | implicated via orthology, IEA based on CHRNB3 (Hsa)
- igf1: marker via orthology, IEA based on IGF1 (Hsa)
- il6: implicated via orthology, IEA based on IL6 (Hsa) | marker via orthology, IEA based on IL6 (Hsa), Il6 (Rno)
- crp.1 (C-reactive protein, pentraxin-related, gene 1): marker via orthology, IEA based on CRP (Hsa)
- tph1: marker via orthology, IEA based on Tph1 (Rno)
- il1b: marker via orthology, IEA based on IL1B (Hsa), Il1b (Rno)
- cplx2: implicated via orthology, IEA based on cpx-1 (Cel)
- lhx6: implicated via orthology, IEA based on lim-4 (Cel)
- cyp2a6.7: marker via orthology, IEA based on Cyp2b1 (Rno)
- nos1: implicated via orthology, IEA based on Nos1 (Rno)
- oprk1: implicated via orthology, IEA based on OPRK1 (Hsa)
- s100a10: marker via orthology, IEA based on S100a10 (Rno)
- XB5769266: marker via orthology, IEA based on Cyp2d1 (Rno)
- cyp2a6.8: marker via orthology, IEA based on Cyp2b1 (Rno)
- grik1: implicated via orthology, IEA based on glr-1 (Cel)
- cat.3: marker via orthology, IEA based on CAT (Hsa)
- LOC101731511 (cytochrome P450 2D6): marker via orthology, IEA based on Cyp2d1 (Rno)
- slc35d2: implicated via orthology, IEA based on sqv-7 (Cel)
- becn1 (beclin 1, autophagy related): marker via orthology, IEA based on BECN1 (Hsa)
- ren: marker via orthology, IEA based on REN (Hsa)
- gnb3 (guanine nucleotide binding protein (G protein), beta polypeptide 3): implicated via orthology, IEA based on GNB3 (Hsa)
- cplx3 (complexin 3): implicated via orthology, IEA based on cpx-1 (Cel)
- drd1c: implicated via orthology, IEA based on Dop1R1 (Dme)
- npy: marker via orthology, IEA based on Npy (Rno) | implicated via orthology, IEA based on NPY (Hsa), Npy (Rno)
- fosb: marker via orthology, IEA based on FOSB (Hsa)
- crp.2: marker via orthology, IEA based on CRP (Hsa)
- chrm2: marker via orthology, IEA based on Chrm2 (Rno)
- tbx2: implicated via orthology, IEA based on tbx-2 (Cel)
- mapk1: marker via orthology, IEA based on MAPK1 (Hsa)
- crh.2: marker via orthology, IEA based on Crh (Rno)
- gabrb1: implicated via orthology, IEA based on GABRB1 (Hsa)
- cyp3a4.2 (cytochrome P450 family 3 subfamily A member 4, gene 2): marker via orthology, IEA based on Cyp3a23-3a1 (Rno)
- hipk2: implicated via orthology, IEA based on hpk-1 (Cel)
- chrna3l: marker via orthology, IEA based on Chrna3 (Rno)
- gria2: implicated via orthology, IEA based on glr-1 (Cel)
- gpx3: marker via orthology, IEA based on Gpx3 (Rno)
- gpm6b: implicated via orthology, IEA based on nmgp-1 (Cel)
- LOC100498019: marker via orthology, IEA based on PRL (Hsa)
- th: marker via orthology, IEA based on Th (Rno)
- ppp1r1b: implicated via orthology, IEA based on Ppp1r1b (Rno)
- bax: marker via orthology, IEA based on Bax (Rno)
- pawr: marker via orthology, IEA based on Pawr (Rno)
- mfn2: marker via orthology, IEA based on Mfn2 (Rno)
- lhx9: implicated via orthology, IEA based on ttx-3 (Cel)
- prep: marker via orthology, IEA based on Prep (Rno)
- fadd: marker via orthology, IEA based on Fadd (Rno)
- brsk2: implicated via orthology, IEA based on sad-1 (Cel)
- cplx1: implicated via orthology, IEA based on cpx-1 (Cel)

Further genes annotated to more specific terms (40):
- adcy7 (adenylate cyclase 7)
- apoa1 (apolipoprotein A-I)
- apoa4 (apolipoprotein A4)
- arrb1 (arrestin beta 1)
- atosb (atos homolog B)
- bpil (bactericidal permeability increasing protein like)
- ca1 (carbonic anhydrase I)
- cadm1 (cell adhesion molecule 1)
- calm1 (calmodulin 1 (phosphorylase kinase, delta))
- calm2 (calmodulin 2 (phosphorylase kinase, delta))
- cntnap2 (contactin associated protein 2)
- crtc1 (CREB regulated transcription coactivator 1)
- ctnnd2 (catenin delta 2)
- dgka (diacylglycerol kinase alpha)
- dnajc27 (DnaJ heat shock protein family (Hsp40) member C27)
- dusp1 (dual specificity phosphatase 1)
- eif4b (eukaryotic translation initiation factor 4B)
- foxp2 (forkhead box P2)
- gabrd (gamma-aminobutyric acid (GABA) A receptor, delta)
- hap1 (huntingtin-associated protein 1)
- hsp70 (heat shock 70kDa protein)
- hspa1b (heat shock protein family A (Hsp70) member 1B)
- hspa1l (heat shock protein family A (Hsp70) member 1 like)
- htr1b (5-hydroxytryptamine (serotonin) receptor 1B, G protein-coupled)
- htr2c (5-hydroxytryptamine (serotonin) receptor 2C, G protein-coupled)
- il10 (interleukin 10)
- marcks (myristoylated alanine-rich protein kinase C substrate)
- mc1r (melanocortin 1 receptor)
- med12 (mediator complex subunit 12)
- morc1 (MORC family CW-type zinc finger 1)
- npy2r (neuropeptide Y receptor Y2)
- nrg1 (neuregulin 1)
- pclo (piccolo presynaptic cytomatrix protein)
- psme1 (proteasome activator subunit 1)
- pten (phosphatase and tensin homolog)
- raph1 (Ras association (RalGDS/AF-6) and pleckstrin homology domains 1)
- syn1 (synapsin I)
- tent5a (terminal nucleotidyltransferase 5A)
- tlr7 (toll like receptor 7)
- XB5857568 (provisional ortholog of apolipoprotein A1)

Disease: depressive disorder
A mood disorder characterized by persistent sadness, emptiness, or irritability and decreased ability to function.
Identifier: DOID:1596
Synonyms: depression; depressive disorders; depressive neuroses; depressive neurosis; depressive syndrome; depressivity
Parent terms: is a mood disorder
Child terms with annotated genes: major depressive disorder (60)
